protein transport
Canis lupus familiaris, Gene Ontology annotations

The directed movement of proteins into, out of or within a cell, or between cells, by means of some agent such as a transporter or pore.

Identifier: GO:0015031
Parent terms: is a transport; is a intracellular protein localization; is a establishment of protein localization
Child terms with annotated genes: intracellular protein transport (410); protein secretion (46); protein import (5); retrograde protein transport, ER to cytosol (14); transferrin transport (8); glycoprotein transport (1); opsin transport (1); lipoprotein transport (9); Golgi to plasma membrane protein transport (21); ubiquitin-dependent endocytosis (5); protein transport within extracellular region (1); protein transmembrane transport (61); microtubule-based protein transport (4); neurotransmitter receptor transport (23); cytosol to ERGIC protein transport (1)
Aspect: biological process
Further genes annotated only to more specific terms: 470
Evidence codes: IBA biological aspect of ancestor; IEA electronic annotation; ISS sequence or structural similarity

Genes annotated directly (5):
- RAMP1 (receptor activity modifying protein 1): involved in, IBA; IEA
- RAMP2 (receptor activity modifying protein 2): involved in, IBA; IEA
- SNX4 (sorting nexin 4): involved in, IEA; IBA
- SNX7 (sorting nexin 7): involved in, IBA; IEA
- MYH9 (myosin heavy chain 9): involved in, IEA; ISS

Genes annotated directly: involved in, IEA (90):
ARL8B, SELENBP1, SEC61A2, RAB11FIP4, GNPTAB, VPS37D, TOM1, SEC62, ARRDC3, SNX30, ATG7, ARRDC2, AP2S1, ARRDC1, KTN1, AP1B1, VPS28, COG2, COG8, GDI1, RAB11FIP2, AP2A2, LOC102152274, A0A8I3PPL6, VPS37B,
VPS51, LIN7C, HIKESHI, AP3S2, SNX33, A0A8I3PIF4, RAB11FIP5, RCN3, TSG101, SEL1L, SNX18, RRBP1, SEC61G, SNX21, TXNIP, RUFY1, LOC119868747, CD3G, RAB11FIP1, ERC1, GDI2, SNX9, RAMP3, AP3S1, DUOXA1,
GGA3, AP1S1, SCAMP3, GGA1, TOM1L2, TOM1L1, AP4S1, AP3D1, DUOXA2, PPT1, SEC61A1, AP2B1, A0A8I3S1W0, ARRDC5, IST1, DENND10, MIA3, VPS37A, ARRDC4, LIN7A, GGA2, SCAMP4, AP1S2, CENPF, SCAMP1,
SNX20, RAB11FIP3, RD3, ARL8A, LMAN2L, AP2A1, SCAMP2, LOC119881676, VPS35, VPS37C, UEVLD, SCAMP5, AP4E1, COPE, A0A8I3QGS6

Genes annotated directly: involved in, IBA (4):
CHMP1A, CHMP2A, CHMP2B, CHMP3
